Set: A431
Species: Homo sapiens
Database: Harmonizome dataset GDSC Cell Line Gene Expression Profiles
Description: Human epidermoid carcinoma established from the solid tumor of an 85-year-old woman; cells were reported to have large numbers of EGF binding sites; cell line was used as indicator cell line for anti-TGF binding. (BRENDA Tissue and Enzyme Source Ontology, BTO_0000017)
Set type: cell line
Association: gene-cell line associations by differential expression of gene across cell lines
Measurement: gene expression by microarray

High expression (131):
- ATXN10 (ataxin 10)
- ALPG (alkaline phosphatase, germ cell)
- NIPSNAP2 (nipsnap homolog 2)
- FADD (Fas associated via death domain)
- POLR1C (RNA polymerase I and III subunit C)
- SENP5 (SUMO specific peptidase 5)
- PPFIA1 (PPFI scaffold protein A1)
- GPR31 (G protein-coupled receptor 31)
- ANO1 (anoctamin 1)
- TBCE (tubulin folding cofactor E)
- PLXNA1 (plexin A1)
- JADE2 (jade family PHD finger 2)
- TFG (trafficking from ER to golgi regulator)
- CCT6A (chaperonin containing TCP1 subunit 6A)
- YME1L1 (YME1 like 1 ATPase)
- ALPP (alkaline phosphatase, placental)
- MRPS17 (mitochondrial ribosomal protein S17)
- TTC17 (tetratricopeptide repeat domain 17)
- ACSL1 (acyl-CoA synthetase long chain family member 1)
- CAMK2G (calcium/calmodulin dependent protein kinase II gamma)
- PLA2G2F (phospholipase A2 group IIF)
- ZNF221 (zinc finger protein 221)
- IL1RN (interleukin 1 receptor antagonist)
- NAA30 (N-alpha-acetyltransferase 30, NatC catalytic subunit)
- UBR2 (ubiquitin protein ligase E3 component n-recognin 2)
- CLXN (calaxin)
- DHRS9 (dehydrogenase/reductase 9)
- RYK (receptor like tyrosine kinase)
- CTSH (cathepsin H)
- ALOX12 (arachidonate 12-lipoxygenase, 12S type)
- LPCAT4 (lysophosphatidylcholine acyltransferase 4)
- CDH5 (cadherin 5)
- SLC16A5 (solute carrier family 16 member 5)
- NEK11 (NIMA related kinase 11)
- MUC4 (mucin 4, cell surface associated)
- LRRC1 (leucine rich repeat containing 1)
- FGFBP1 (fibroblast growth factor binding protein 1)
- CD46 (CD46 molecule)
- EIF3J (eukaryotic translation initiation factor 3 subunit J)
- CYP2B7P (cytochrome P450 family 2 subfamily B member 7, pseudogene)
- VEGFA (vascular endothelial growth factor A)
- DTX4 (deltex E3 ubiquitin ligase 4)
- PIK3R4 (phosphoinositide-3-kinase regulatory subunit 4)
- ACTR6 (actin related protein 6)
- SPMAP2 (sperm microtubule associated protein 2)
- RAB1A (RAB1A, member RAS oncogene family)
- TNFRSF21 (TNF receptor superfamily member 21)
- TRPV6 (transient receptor potential cation channel subfamily V member 6)
- TRIP4 (thyroid hormone receptor interactor 4)
- SAR1A (secretion associated Ras related GTPase 1A)
- PPT2 (palmitoyl-protein thioesterase 2)
- EPC1 (enhancer of polycomb 1)
- FBXW10B (F-box and WD repeat domain containing 10B)
- LLGL1 (LLGL scribble cell polarity complex component 1)
- CDKN2B (cyclin dependent kinase inhibitor 2B)
- CENPQ (centromere protein Q)
- MAP2K1 (mitogen-activated protein kinase kinase 1)
- MMP19 (matrix metallopeptidase 19)
- EIF4A2 (eukaryotic translation initiation factor 4A2)
- CHCHD2 (coiled-coil-helix-coiled-coil-helix domain containing 2)
- SLC29A3 (solute carrier family 29 member 3)
- NXPE4 (neurexophilin and PC-esterase domain family member 4)
- FASN (fatty acid synthase)
- GML (glycosylphosphatidylinositol anchored molecule like)
- ARMC8 (armadillo repeat containing 8)
- DUOX2 (dual oxidase 2)
- GALNT12 (polypeptide N-acetylgalactosaminyltransferase 12)
- PADI1 (peptidyl arginine deiminase 1)
- CYP2A6 (cytochrome P450 family 2 subfamily A member 6)
- FGF4 (fibroblast growth factor 4)
- KCND3 (potassium voltage-gated channel subfamily D member 3)
- FOXD2 (forkhead box D2)
- RASIP1 (Ras interacting protein 1)
- PPP1R12B (protein phosphatase 1 regulatory subunit 12B)
- STK39 (serine/threonine kinase 39)
- ATP13A3 (ATPase 13A3)
- DYNLL1 (dynein light chain LC8-type 1)
- AQP3 (aquaporin 3 (Gill blood group))
- ATP5F1C (ATP synthase F1 subunit gamma)
- LANCL2 (LanC like glutathione S-transferase 2)
- CYP24A1 (cytochrome P450 family 24 subfamily A member 1)
- NPTN (neuroplastin)
- EIF5 (eukaryotic translation initiation factor 5)
- B4GALT4 (beta-1,4-galactosyltransferase 4)
- KCNIP4 (potassium voltage-gated channel interacting protein 4)
- EIF2S2 (eukaryotic translation initiation factor 2 subunit beta)
- GOLGB1 (golgin B1)
- DRC11 (dynein regulatory complex subunit 11)
- CAMK2N1 (calcium/calmodulin dependent protein kinase II inhibitor 1)
- TMEM39A (transmembrane protein 39A)
- ELSPBP1 (epididymal sperm binding protein 1)
- GSTM5 (glutathione S-transferase mu 5)
- TMEM41B (transmembrane protein 41B)
- MRPS10 (mitochondrial ribosomal protein S10)
- KRT4 (keratin 4)
- PGR (progesterone receptor)
- THBD (thrombomodulin)
- ASB13 (ankyrin repeat and SOCS box containing 13)
- CTTN (cortactin)
- PLEKHA1 (pleckstrin homology domain containing A1)
- DDX47 (DEAD-box helicase 47)
- AP4E1 (adaptor related protein complex 4 subunit epsilon 1)
- MYF6 (myogenic factor 6)
- FOXO3 (forkhead box O3)
- ATP6V1A (ATPase H+ transporting V1 subunit A)
- MINDY2 (MINDY lysine 48 deubiquitinase 2)
- PRKCG (protein kinase C gamma)
- RNF114 (ring finger protein 114)
- P2RY14 (purinergic receptor P2Y14)
- CAMK2A (calcium/calmodulin dependent protein kinase II alpha)
- PDCD10 (programmed cell death 10)
- SNX3 (sorting nexin 3)
- SPEN (spen family transcriptional repressor)
- FGF17 (fibroblast growth factor 17)
- KRT31 (keratin 31)
- CDSN (corneodesmosin)
- APLNR (apelin receptor)
- MLF1 (myeloid leukemia factor 1)
- WBP2 (WW domain binding protein 2)
- COL4A4 (collagen type IV alpha 4 chain)
- HCAR3 (hydroxycarboxylic acid receptor 3)
- NLRP2 (NLR family pyrin domain containing 2)
- MMUT (methylmalonyl-CoA mutase)
- SNRPA1 (small nuclear ribonucleoprotein polypeptide A')
- ACACA (acetyl-CoA carboxylase alpha)
- MYOG (myogenin)
- ATG4B (autophagy related 4B cysteine peptidase)
- GORASP2 (golgi reassembly stacking protein 2)
- DHX16 (DEAH-box helicase 16)
- PSMC6 (proteasome 26S subunit, ATPase 6)
- EPB41L1 (erythrocyte membrane protein band 4.1 like 1)

Low expression (108):
- TTC33 (tetratricopeptide repeat domain 33)
- NDUFA13 (NADH:ubiquinone oxidoreductase subunit A13)
- COPE (coat protein complex I subunit epsilon)
- AKAP8L (A-kinase anchoring protein 8 like)
- TBC1D4 (TBC1 domain family member 4)
- ARHGEF9 (Cdc42 guanine nucleotide exchange factor 9)
- TUBA1A (tubulin alpha 1a)
- NDUFB7 (NADH:ubiquinone oxidoreductase subunit B7)
- QTRT1 (queuine tRNA-ribosyltransferase catalytic subunit 1)
- EIF3G (eukaryotic translation initiation factor 3 subunit G)
- STIMATE (STIM activating enhancer)
- SLC37A4 (solute carrier family 37 member 4)
- RASSF4 (Ras association domain family member 4)
- DDX49 (DEAD-box helicase 49)
- TRIM24 (tripartite motif containing 24)
- COX5B (cytochrome c oxidase subunit 5B)
- PHF7 (PHD finger protein 7)
- DDX39A (DExD-box helicase 39A)
- PRPF8 (pre-mRNA processing factor 8)
- PLA2G15 (phospholipase A2 group XV)
- ATP5PF (ATP synthase peripheral stalk subunit F6)
- STX18 (syntaxin 18)
- THOP1 (thimet oligopeptidase 1)
- PPME1 (protein phosphatase methylesterase 1)
- POLM (DNA polymerase mu)
- NDUFA7 (NADH:ubiquinone oxidoreductase subunit A7)
- LTC4S (leukotriene C4 synthase)
- PEMT (phosphatidylethanolamine N-methyltransferase)
- MTERF4 (mitochondrial transcription termination factor 4)
- YKT6 (YKT6 vesicular SNARE protein)
- RNF10 (ring finger protein 10)
- JADE1 (jade family PHD finger 1)
- USP22 (ubiquitin specific peptidase 22)
- ZNF430 (zinc finger protein 430)
- OGDH (oxoglutarate dehydrogenase)
- ZNF654 (zinc finger protein 654)
- DDX56 (DEAD-box helicase 56)
- KDM3B (lysine demethylase 3B)
- HS1BP3 (HCLS1 binding protein 3)
- RBPJ (recombination signal binding protein for immunoglobulin kappa J region)
- IDUA (alpha-L-iduronidase)
- TLE4 (TLE family member 4, transcriptional corepressor)
- LSM4 (LSM4 homolog, U6 small nuclear RNA and mRNA degradation associated)
- SS18 (SS18 subunit of BAF chromatin remodeling complex)
- WDR48 (WD repeat domain 48)
- FAM168A (family with sequence similarity 168 member A)
- CUTA (cutA divalent cation tolerance homolog)
- ZNF324 (zinc finger protein 324)
- GADD45GIP1 (GADD45G interacting protein 1)
- DPYS (dihydropyrimidinase)
- ACAT1 (acetyl-CoA acetyltransferase 1)
- FZD1 (frizzled class receptor 1)
- FOXN2 (forkhead box N2)
- MAP4 (microtubule associated protein 4)
- MAPK7 (mitogen-activated protein kinase 7)
- VIM (vimentin)
- B3GAT3 (beta-1,3-glucuronyltransferase 3)
- BCAP29 (B cell receptor associated protein 29)
- PTCD3 (pentatricopeptide repeat domain 3)
- DPM2 (dolichyl-phosphate mannosyltransferase subunit 2, regulatory)
- ZNF443 (zinc finger protein 443)
- ING3 (inhibitor of growth family member 3)
- TLN1 (talin 1)
- CDK5RAP2 (CDK5 regulatory subunit associated protein 2)
- BFAR (bifunctional apoptosis regulator)
- RCBTB1 (RCC1 and BTB domain containing protein 1)
- ZNF428 (zinc finger protein 428)
- TCTA (T cell leukemia translocation altered)
- RAB8A (RAB8A, member RAS oncogene family)
- MTA2 (metastasis associated 1 family member 2)
- NDUFA2 (NADH:ubiquinone oxidoreductase subunit A2)
- TMX4 (thioredoxin related transmembrane protein 4)
- MLST8 (MTOR associated protein MLST8)
- CNTRL (centriolin)
- PARD6A (par-6 family cell polarity regulator alpha)
- LONP1 (lon peptidase 1, mitochondrial)
- ZBTB44 (zinc finger and BTB domain containing 44)
- TIAM2 (TIAM Rac1 associated GEF 2)
- PTGDR2 (prostaglandin D2 receptor 2)
- MFAP5 (microfibril associated protein 5)
- ACAA2 (acetyl-CoA acyltransferase 2)
- TBCB (tubulin folding cofactor B)
- VARS1 (valyl-tRNA synthetase 1)
- ZNF85 (zinc finger protein 85)
- LYRM4 (LYR motif containing 4)
- BACH2 (BACH transcriptional regulator 2)
- PFN1 (profilin 1)
- TARBP2 (TARBP2 subunit of RISC loading complex)
- SSR4 (signal sequence receptor subunit 4)
- ELAC2 (elaC ribonuclease Z 2)
- AGPAT1 (1-acylglycerol-3-phosphate O-acyltransferase 1)
- PDGFD (platelet derived growth factor D)
- UQCRQ (ubiquinol-cytochrome c reductase complex III subunit VII)
- FAABTP (fatty acid amide binding transmembrane protein)
- ATP5PO (ATP synthase peripheral stalk subunit OSCP)
- NCSTN (nicastrin)
- UBXN8 (UBX domain protein 8)
- PEPD (peptidase D)
- GP1BB (glycoprotein Ib platelet subunit beta)
- ALG8 (ALG8 alpha-1,3-glucosyltransferase)
- MAP2K2 (mitogen-activated protein kinase kinase 2)
- FOXM1 (forkhead box M1)
- NDUFA9 (NADH:ubiquinone oxidoreductase subunit A9)
- NT5DC3 (5'-nucleotidase domain containing 3)
- ZNF41 (zinc finger protein 41)
- H2AZ2 (H2A.Z variant histone 2)
- MICU2 (mitochondrial calcium uptake 2)
- MCUB (mitochondrial calcium uniporter dominant negative subunit beta)
